# Notochord

Organism: Homo sapiens
Source: Enrichr library Jensen TISSUES
Set type: genes or proteins expressed in a tissue or cell type
Resource: http://tissues.jensenlab.org/

Genes (38):
PAX9, FST, CHRD, PITX2, MSGN1, FOXA2, LEFTY1, WNT1, MYF5, FOXM1, GLI1, CIBAR1, BMP4, LEFTY2, ISL1, NOG, LHX3, GLI3, COL2A1, TGFB1, NKX3-2, DISP1, OTX2, FGF8, IVD,
MYOD1, EN2, ZNF219, ZIC1, PAX7, PAX3, ACAN, CTNNB1, PAX1, SHH, CDH17, MIR3185, WNT3A
